microRNA set: mir-10
Species: Mus musculus
Database: miEAA, miRBase Family precursor

microRNAs (8):
mmu-mir-100, mmu-mir-10a, mmu-mir-10b, mmu-mir-125a, mmu-mir-125b-1, mmu-mir-125b-2, mmu-mir-99a, mmu-mir-99b
